# tropomyosin binding (GO:0005523)

Organism: Caenorhabditis elegans
Source: WormEnrichr library GO Molecular Function AutoRIF
Set type: genes linked to the term through PubMed papers that mention both

Genes (46):
- unc-98 (Zinc finger protein unc-98)
- unc-87 (Protein unc-87)
- unc-54 (Myosin-4)
- lec-2 (32 kDa GBP;Galectin)
- unc-96 (CRE-UNC-96 protein)
- gpd-2 (Glyceraldehyde-3-phosphate dehydrogenase 2)
- vit-2 (Vitellogenin-2)
- csn-6 (COP9 signalosome complex subunit 6)
- sfa-1 (Branchpoint-bridging protein)
- unc-27 (Troponin I 2)
- tbb-2 (Tubulin beta-2 chain)
- hsp-16.2 (Heat shock protein hsp-16.2;SHSP domain-containing protein)
- lin-53 (putative histone-binding protein lin-53)
- nud-1 (Nuclear migration protein nudC)
- gpd-1 (Glyceraldehyde-3-phosphate dehydrogenase 1)
- dim-1 (Disorganized muscle protein 1)
- smg-1 (Serine/threonine-protein kinase smg-1)
- let-502 (Rho-associated protein kinase let-502)
- myo-3 (Myosin-3)
- pha-4 (Defective pharyngeal development protein 4)
- ifb-2 (Intermediate filament protein ifb-2)
- rplp-0 (Large ribosomal subunit protein uL10)
- pat-10 (EF-hand domain-containing protein)
- act-1 (Actin-1)
- rsp-3 (putative splicing factor, arginine/serine-rich 3)
- hsp-6 (Heat shock protein hsp-6)
- act-4 (Actin;Actin-4)
- sod-1 (Superoxide dismutase)
- asp-1 (Aspartic protease 1)
- tbb-1 (Tubulin beta chain)
- lev-11 (Levamisole resistant protein 11;Tropomyosin;Tropomyosin isoforms a/b/d/f;Tropomyosin isoforms c/e)
- atn-1 (Alpha-actinin, sarcomeric)
- mel-11 (cGMP-dependent protein kinase interacting domain-containing protein)
- calu-1 (EF-hand domain-containing protein;Reticulocalbin-3)
- ceh-22 (Homeobox domain-containing protein;Homeobox protein ceh-22)
- elt-2 (Transcription factor elt-2)
- cct-5 (T-complex protein 1 subunit epsilon)
- unc-60 (Actin-depolymerizing factor 2)
- dbn-1 (DreBriN 1/DreBriN-like (where Drebrin is from Developmentally REgulated BRaIN protein) family homolog)
- csn-5 (COP9 signalosome complex subunit 5)
- unc-15 (Paramyosin)
- mlc-4 (Myosin regulatory light chain)
- peb-1 (FLYWCH-type zinc finger-containing protein peb-1)
- lmn-1 (Lamin-1)
- tni-4 (Troponin I 4)
- col-84 (Nematode cuticle collagen N-terminal domain-containing protein)
